Set: PMC6499919-supplementary Table 2.xlsx-UP - Plugin Simple Diffexp 9-Unnamed 8
Species: Homo sapiens
Database: Enrichr library Rummagene signatures
Study: PMC6499919
Set type: gene sets mined from supplementary tables of open-access papers
Resource: https://rummagene.com/

Labelled up (195):
LGALS3 CUL4A HEMGN PYGL KIR2DS5 PRDX6 HMBS PPP2R5C KIR2DL2 PSMG4 ALAS2 CD48 RPSA2 IFI27 BLVRB EIF4A1 IFI27L1 RPL9 TMEM176B MARCHF2 LTF KIR3DP1 CDC34 NUP88 PNP
GUK1 GSTM5 CEBPZ LARP7 MPP1 NFE2 SLC14A1 RPL18A SVIP AK1 SLC4A1 SLC25A39 PITRM1 MYL4 MCOLN1 EPB42 FGFR1OP2 LCN2 PBLD RPL30 KIR2DL5B RPS20 UROS RSAD2 UBB
TGFA EIF2AK1 FUNDC2 KLC3 GYPC POFUT4 HBE1 CCS CA1 YBX1 RPL34 ADIPOR1 LYPD2 RPS7 HAGH TUBB4B S100A9 HPS1 TSNAX CR1 SELENOH ZNF23 RNF10 IFIT1B RUNX2
DMTN DHX16 INAFM1 ABCB4 LRG1 ST6GALNAC4 GYPA OSBP2 BIRC2 KIR2DS3 ANK1 SLC2A1 AHSP GYPB ISCA1 EIF3E TRIM10 JAZF1 MKRN1 DCAF12 ATP5F1E GCAT PNISR ATP5F1EP2 CYBRD1
TESC KIR2DS4 RAB2B NINJ2 BAG1 B4GALT7 GFUS TANGO2 PLEK2 TMEM176A ADM VCF1 FECH NPRL3 KIR3DL3 RPL39 TLR4 PCGF5 HBD STMP1 FBXO9 R3HDM4 PROK2 TAF1D KIR2DP1
GPX1 PPP1R3B PADI2 KIR2DL4 EIF1AY MFSD2B MICALL2 KIR3DL1 MIMS2 GPR146 KANK2 TAL1 YAF2 RPS9 RPS4X THEM5 GMPR HBQ1 KIR2DS1 UBE2F STRADB TUBGCP3 IFI27L2 BBOF1 LRSAM1
FIS1 KTN1 KIR2DL3 SVBP TNFAIP6 HBB OPTN GSTM1 RPS18 CTSG RPS16 SLC12A5 MARF1 RNF144B OAZ1 DPM2 KIR2DS2 FXYD2 RPSA RPL13A SLC22A16 EIF1AX KIR2DL1 PFDN5 MKRN4P
SELENBP1 SLC25A37 GYPE PITHD1 SELENOK KIR3DS1 KIR2DL5A SNCA HIGD1B IFIT1 WDR45 SND1 ZMAT2 GSTM3 CR1L ARID5B BTG2 GLUL DPCD KIR3DL2
